Organism: Homo sapiens
Source: ChEA3, GTEx co-expression library
Content: the 300 genes whose expression follows the factor's most closely across GTEx samples

Co-expressed genes (300):
ART3, DCAF6, FXR1, POPDC1-AS1, UBR3, NAA30, C19orf47, PFKM, CAND2, FAF1, TRDN, TRIM54, KPNA3, PPP3CC, ALKBH5, UBE3A, MYO18B, USP13, POPDC3, CLTCL1, CUL4A, MYPN, EYA4, CEP85, CFAP61,
CMYA5, METTL22, BTBD1, COPS3, PROB1, UTP11, OBSCN, FXR2, ZYG11B, DUSP13B, TXLNB, ANO5, UBAC1, OPTN, PSME4, TMEM38B, SH3BGR, FHL3, ASB8, COPS5, PRKAR2A, PTGES3L, SETD3, RAB12, JPH1,
UBFD1, ENO3, KLHL41, CACNG1, CDNF, RAD23A, PRKAA2, NIPSNAP2, RBM24, KPNA4, RYR1, TTN, SEMA6C, SYPL2, CAV3, COX10, STAC3, ASB2, COPS4, KCNJ11, PRKN, PYGM, MYOZ1, PDE4DIP, KPNA1,
PLPP7, NEU3, E2F6, NFE2L1, HJV, ST3GAL3, ZNF106, CKM, CACNG6, CAP2, MAST2, PHTF2, LRRC2, TMEM201, GNPAT, COA8, ACTN2, NRAP, SMTNL2, CUTC, BLTP3A, ZCWPW2, CAVIN4, MRPS9, NT5C1A,
ANKRD23, USP2, ALPK3, PITX3, ADSL, UNC45B, TMOD4, JSRP1, LMOD3, PSMC1, MYOM3, MAPK12, NDUFAF5, STYXL2, PDCD2L, PDHX, SMYD1, ASB12, RAPSN, FYTTD1, ANKRD39, SCHIP1, SPTB, ILRUN, CNOT4,
CUL2, SLN, PRKRA, GMPR, AIMP2, ZC3HC1, PCNT, MRLN, FAM222B, HIF1AN, TRMT1L, USO1, RPL3L, KANSL2, LBX1, PACSIN3, TRIM72, CDC37L1, ART1, SRL, PGM1, ADSS1, LINC01372, COQ8A, CFL2,
MYOM1, KLHL11, ARIH2, TNNI2, PDLIM3, USP25, PSMD2, ZKSCAN2, KTN1, ECPAS, ZBTB43, TMEM38A, EIF2B3, RNF123, FEM1A, PRKAG3, KLHL40, PHKG1, ASB11, NRDC, CASQ1, VDAC3, MYL11, IP6K3, YBX3,
MTNAP1, KCNA7, ASB10, PGPEP1L, P2RX6, USP28, CUL5, PPM1A, MYBPC2, CSDE1, EPM2A, POPDC1, EGLN1, ZRANB1, CACNA2D1, TNNT3, LRRC47, RPP14, ADRM1, MAPDA, SMIM2-IT1, TNNC2, SGCA, MYL1, SLC25A12,
KPNA6, PSMD7, PLAA, CHCHD3, DPF3, MYO18A, PHKA1, C10orf71, CHRNB1, SLC29A2, LMOD2, FKBP3, TMEM233, ZBTB44, SRPK3, VPS37A, DCUN1D2, UCP3, ATG9A, DNAJC21, LRRFIP2, BCL2L13, HDIP1, EMC6, TMOD1,
PPP2R3B, KBTBD12, ITIH6, FILIP1, ASB16, MYOT, ATE1, RPUSD4, PRKACA, CYB5R1, PLAAT1, TRIM63, TRIM52-AS1, SLC2A4, SIX4, RETREG1, LINGO4, TMEM143, MACROD1, MAFA, CNBP, TAF12-DT, MYBPC1, GID4, SUPV3L1,
MLH1, CCDC43, BEST3, PPP1R3A, ABRA, CACNA1S, UBE2D4, CCDC28B, CLIP1, AMFR, C15orf61, CEP350, PHF20, ATP2A1, PITX2, KLHL38, GPN3, RRAGD, TADA2B, SAMM50, ATP2A2, TNNT1, PYGO1, TNNC1, ACVR2B-AS1,
DUSP29, FSD2, FAM227B, COQ6, GYG1, TLK2, KLHL30, ATP2A1-AS1, DNAJB6, SESN1, MB, CHRNA10, EEF1A2, AK1, RASA4B, PPTC7, SYNC, EPS15L1, CACNB1, RGS9BP, FASTKD5, FMC1, GOLGA4, TPRKB, NEXN

Transcription factor: HSF2 (heat shock transcription factor 2)
